# Postsynapse Organization (GO:0099173)

Organism: Homo sapiens
Source: Enrichr library GO Biological Process 2026
Set type: genes annotated to a Gene Ontology biological process
Resource: http://www.geneontology.org/

Genes (9):
ARF1, ARHGAP39, CHRNA7, CHRNB1, CNKSR2, LGMN, PICK1, WNT5A, WNT7A
